microRNA set: TLL2
Species: Homo sapiens
Database: miEAA, miRTarBase mature

microRNAs (6):
- hsa-miR-944
- hsa-miR-514b-3p
- hsa-miR-548c-3p
- hsa-miR-2277-3p
- hsa-miR-514a-3p
- hsa-miR-4803
